Organism: Drosophila melanogaster
Source: Alliance of Genome Resources disease annotations
Evidence codes: IEA electronic annotation

Associated genes (1):
- Sos (Son of sevenless): implicated via orthology, IEA based on SOS1 (Hsa)

Further genes annotated to more specific terms (23):
- bves (bves)
- CG7560 (uncharacterized protein)
- csw (corkscrew)
- Dhc1 (Dynein heavy chain 1)
- H15 (H15)
- Hey (Hairy/E(spl)-related with YRPW motif)
- Hira (hira)
- kl-3 (male fertility factor kl3)
- mbc (myoblast city)
- mid (midline)
- Mks1 (Meckel syndrome, type 1)
- Nf1 (Neurofibromin 1)
- org-1 (optomotor-blind-related-gene-1)
- ph-d (polyhomeotic distal)
- ph-p (polyhomeotic proximal)
- pnr (pannier)
- pug (pugilist)
- Pvr (PDGF- and VEGF-receptor related)
- Raf (Raf oncogene)
- Ras85D (Ras oncogene at 85D)
- Ser (Serrate)
- tin (tinman)
- ush (u-shaped)

Disease: pulmonary valve stenosis
The pathologic narrowing of the orifice of the PULMONARY VALVE. This lesion restricts blood outflow from the RIGHT VENTRICLE to the PULMONARY ARTERY. When the trileaflet valve is fused into an imperforate membrane, the blockage is complete.
Identifier: DOID:6420
Synonyms: Pulmonary Stenose; pulmonary stenoses; Pulmonary Stenosis; Pulmonary Valve Stenoses; Pulmonic Stenoses; pulmonic stenosis
Parent terms: is a pulmonary valve disease; is a Ventricular Outflow Obstruction
Child terms with annotated genes: Watson syndrome (1); Noonan syndrome with multiple lentigines (3); tetralogy of Fallot (20)
